response to macrophage colony-stimulating factor
Mus musculus, Gene Ontology annotations

Any process that results in a change in state or activity of a cell or an organism (in terms of movement, secretion, enzyme production, gene expression, etc.) as a result of a macrophage colony-stimulating factor stimulus.

Identifier: GO:0036005
Synonyms: response to M-CSF; response to macrophage colony-stimulating factor stimulus
Parent terms: is a response to cytokine
Child terms with annotated genes: cellular response to macrophage colony-stimulating factor stimulus (8)
Aspect: biological process
Evidence codes: IEA electronic annotation

Genes annotated directly (1):
- Alpl (alkaline phosphatase, liver/bone/kidney): involved in, IEA

Further genes annotated to more specific terms (8):
- Pde1b (phosphodiesterase 1B, Ca2+-calmodulin dependent)
- Csf1r (colony stimulating factor 1 receptor)
- Fer (FER tyrosine kinase)
- Pde2a (phosphodiesterase 2A, cGMP-stimulated)
- Dcstamp (dendrocyte expressed seven transmembrane protein)
- Ccl2 (C-C motif chemokine ligand 2)
- Dok1 (docking protein 1)
- Csf1 (colony stimulating factor 1 (macrophage))
